Organism: Homo sapiens
Source: KEA3, ARCHS4.coexp library
Content: genes co-expressed with the kinase across public RNA-seq samples

Co-expressed genes (300):
ABCA2, ACACA, ACIN1, ADAR, ADD1, AFF1, AFF4, AHCTF1, AHNAK, AKAP11, ANK1, ANKHD1-EIF4EBP3, ANKRD17, ANKRD52, AP2B1, APP, ARF3, ARHGAP21, ARHGAP35, ARHGEF11, ARHGEF12, ARHGEF2, ARID1A, ASH1L, ASXL1,
ASXL2, ATG2B, ATN1, ATP11A, ATP11B, ATP2A2, ATXN1L, ATXN2L, ATXN7L3, BAG6, BAZ2A, BIRC6, BLTP1, BLTP2, BMP2K, BRD2, CARM1, CBL, CDC42BPB, CDK12, CHD3, CHD4, CHD8, CIT, CKAP5,
CLTC, CLUH, CNOT1, CPSF7, CREBBP, DAB2IP, DCAF12, DCAF8, DDI2, DDX17, DDX42, DENND11, DIAPH1, DICER1, DIP2B, DMTN, DNAJB2, DOCK9, DVL3, DYNC1H1, DYNLL2, ECPAS, EEF2, EHBP1L1, EIF4G1,
ELK4, EP300, EP400, EPB41, ERBIN, ESYT2, FAM120A, FAM168A, FAM168B, FOXO3, FOXO4, GANAB, GATAD2B, GBF1, GCN1, GIT1, GLYR1, GNB1, GPR107, GSK3B, GSPT1, GTF2I, GTF3C1, HCFC1, HDLBP,
HECTD4, HERC1, HERC2, HIPK1, HIPK2, HIRA, HIVEP2, HNRNPU, HNRNPUL1, HNRNPUL2, HNRNPUL2-BSCL2, HUWE1, IGF2R, ILF3, INCENP, INPPL1, INTS1, IPO7, IQGAP1, KAT2B, KAT6A, KDM3B, KDM5C, KHSRP, KIF13A,
KIF1C, KLF13, KMT2A, KMT2B, KMT2C, KMT2D, LARP1, LDB1, LENG8, LNPEP, MACF1, MAML1, MAP4, MAP4K4, MAPK8IP3, MARCHF8, MARF1, MBNL3, MDC1, MDN1, MED12, MED13, MED13L, MEF2D, MFN2,
MICAL3, MINK1, MLLT6, MPRIP, MT-ND5, MTCL2, MTOR, MTSS2, MTURN, MYCBP2, MYH9, MYO18A, MYO9B, NACC2, NCOR2, NEURL4, NFAT5, NFE2L1, NFIX, NIN, NOP9, NOTCH2, NR2C2, NSD1, NSD2,
NUFIP2, NUMA1, NUP153, OGDH, PAK2, PANK3, PATL1, PBX2, PCNX1, PCNX3, PHF2, PI4KA, PICALM, PIP5K1A, PKD1, PKD1P1, PKP4, PLCG1, POLR2A, POM121, PPP1R9B, PPP3R1, PPTC7, PRKACA, PRKDC,
PRPF8, PRR12, PRRC2A, PRRC2B, PRRC2C, PTPN11, PURB, RAB5B, RAD23B, RAI1, RAPGEF1, RERE, RNF169, RPRD2, RPTOR, SBF1, SCAF1, SCAF8, SEC16A, SEPTIN8, SETD1B, SETD5, SF1, SF3A1, SFPQ,
SH3PXD2A, SIK3, SKI, SLC25A37, SLC7A1, SLK, SMARCC2, SMC1A, SMCR8, SMG1, SMG5, SMG7, SORT1, SP1, SPEN, SPTAN1, SPTB, SPTBN1, SRCAP, SREBF2, SRRM2, STRN, SUPT6H, SYNGAP1, TACC1,
TAF1, TAF15, TAOK1, TAOK2, TCF20, TCP11L2, TET3, TFDP1, TLN1, TMCC2, TMEM131, TMEM63B, TNPO2, TNRC18, TNS1, TRAK2, TRIM10, TRIO, TRIP12, TRRAP, U2AF2, UBAP2L, UBE2H, UBQLN1, UBR4,
UBR5, UBTF, UGGT1, UPF1, USP24, USP32, USP34, USP7, UTRN, VPS13D, WAC, WASH5P, WDFY3, WDR26, WDTC1, XPO7, YLPM1, YOD1, YWHAG, ZBTB4, ZC3H11A, ZC3H7B, ZFP91, ZNF609, ZNF664

Kinase: WNK1 (WNK lysine deficient protein kinase 1)
